Organism: Homo sapiens
Source: ChEA3 tissue library, liver
Content: genes co-expressed with the factor in samples of this tissue

Co-expressed genes (300):
PTGES3P3, SSR1P2, CTD-2278B20.1, CYP51A1P1, UBE2Q2P10, GS1-388B5.3, RP11-255B23.1, RP11-91K8.2, B3GAT3P1, NUTF2P8, H1-8, RP1-136J15.5, CTSLP4, TPT1P3, POM121L4P, RP11-768G7.1, AP000857.2, RP11-416L21.1, GMFBP1, RP11-49I11.3, RP11-545A16.3, HNRNPA1P24, RP4-560B9.6, RP11-351I24.3, AC073476.1,
RP11-49I11.2, PSMD10P3, RP11-708L7.7, TRDV2, RP11-289I10.2, RPS20P5, RP4-791C19.1, RPL23AP89, SEPHS1P6, LYPLA2P2, VPS25P1, DNAJB8, RPL10AP5, RP11-395N6.4, DPRXP2, RP11-778J16.2, RP11-18M17.1, RPL36AP21, API5P1, SETP14, HIF1AP1, HSPA8P20, RNF7P1, CYP51A1P2, TMCO5B,
RPS24P13, RP11-84C10.1, CCDC185, AC073464.4, RP11-641C17.4, RP11-259P15.4, TOMM20L, RP11-434H6.2, RP11-629F19.1, AXDND1, RP11-18B3.3, AP000620.1, RP11-501M7.1, RP11-761B3.1, RP11-777F6.3, RPL12P12, CDK7P1, PSMA2P1, RPL29P33, PPIHP1, PTPN2P2, RP11-114M1.3, RP11-849F2.10, RP11-466F5.4, ST13P10,
RP11-218F4.2, RP4-714D9.4, HNRNPCP9, RPL23AP94, CBX3P4, RP11-119F19.4, RPL22P11, SMIM35, RP11-5P22.1, RP11-91A18.1, PLSCR2, SLC26A5, ABC12-47964100C23.1, RP11-730A19.9, RP11-479I16.2, AC016629.7, GTF2IRD2P1, RP11-452G18.1, RP11-201O14.2, NPM1P17, PROS2P, SYNDIG1L, MTATP6P13, RPS12P2, SNRPEP4,
TPT1P2, SPIC, AC017078.1, GYG1P3, HMGB1P41, PMP2, PTTG1P1, AK2P2, HNRNPCP10, DPRXP3, AC012065.5, ANKRD26P4, FAM228A, AC242988.1, NUS1P1, GDI2P2, MC4R, NUDT10, C1DP5, RP11-372E1.7, POU5F1P4, NUDT16, RP11-259F16.3, RP11-83M16.3, LIPJ,
RP11-115P21.1, DTD2, SERBP1P5, SAMM50P1, RP1-146I3.1, HSPE1P11, LILRP1, NLRP9P1, GOLIM4, RAB39A, ZNF366, SETP10, ISY1-RAB43, HSPE1P2, COX11P1, AC107081.1, MYO5BP1, RP11-740N7.4, RPS27P29, OR7E100P, SNX18P4, ANKRD34B, INSM2, LINC00266-2P, RP11-104G3.7,
PTGES3P2, TRAV9-2, RPL21P10, METTL15P1, RP11-647O20.1, IL3, RP11-21M7.2, EIF3FP1, KCNA5, PIK3R4, TPT1P14, RPL7P58, PRB2, SLC25A2, RP11-112J1.3, HNRNPA1P46, TPT1P13, AKAP3, RPL36AP45, RP11-201O14.1, CNN2P8, RP11-71H17.1, PSMC1P10, AC005086.3, RP1-81D8.4,
RP13-258O15.1, PGBD3, TMSB4XP6, TMEM14EP, SEPTIN7P1, ATP6V1G1P7, AC010733.5, PRORP, CTD-2063L20.1, WI2-89927D4.1, RP11-225N10.3, COX7CP1, ACAD9, RAD17P2, UBA5, ABHD10, GFM1, SRP54, EAPP, LRRC74A, HSPA1L, KRTAP5-8, HECTD1, ENSAP2, DYDC1,
CTAGE11P, ABCC8, AC011530.4, FBXL3, DHH, ACTRT3, CBX3P2, RPL12P33, RPL36AP41, PSMA6P2, UTP14C, LGR6, RP11-553D4.2, SLC4A1APP1, RP11-507E23.1, OTUD4P1, RAD51AP1P1, RP11-603K19.1, NDUFAB1P1, ANGPTL1, HSPB2-C11orf52, XXCOS-LUCA11.5, MTRF1LP1, MRPL3, RP5-874C20.8,
RNF13, AP003385.2, FAM20B, CBX5P1, RP11-51F16.8, POLR3DP1, CTC-232H10.1, RP11-889L3.1, TOR1AIP2, ANKRD31, WDR49, ARL11, RP11-345J4.3, AF186192.5, DLEU7, FAM177A1, GRIN3A, MDGA2, C11orf65, KCNMB2, RP11-195C7.3, CFL2, NPM1P29, SUDS3P1, FSBP,
EIF3EP1, RHOQP1, SRMP2, CCR9, RP11-65B7.2, RP11-99A14.1, RP11-144H23.2, CTB-159G17.4, NCK1, PDE12, MBIP, AKAP6, RP11-173A8.2, RP11-665C16.1, HEPHL1, HSPB1P2, HMGCLL1, RP11-244J10.1, SLC35A5, EFCC1, DORIP1, ZFR2, VPS36, HSPD1P9, RP11-74E24.2,
CTD-2514C3.1, OMA1, GSTA9P, CABP4, RPS4XP14, CTD-2540L5.9, PPM1L, SERBP1P1, HS6ST1P1, OR7E66P, COL6A6, P2RY14, GPR27, COX6A1P2, HSD3BP1, KCNK13, STYX, CTD-2114J12.1, RP11-95I19.2, AC073415.2, RP11-320L11.2, ATG3, LSM12P1, RPN1, RPL21P8

Transcription factor: PROP1 (PROP paired-like homeobox 1)
